Organism: Danio rerio
Source: Alliance of Genome Resources disease annotations
Evidence codes: IEA electronic annotation

Associated genes (5):
- cysltr1 (cysteinyl leukotriene receptor 1): implicated via orthology, IEA based on CYSLTR1 (Hsa)
- cxcl8b.1 (C-X-C motif chemokine ligand 8b, tandem duplicate 1): marker via orthology, IEA based on CXCL8 (Hsa)
- il1rl1 (interleukin 1 receptor-like 1): marker via orthology, IEA based on IL1RL1 (Hsa) | implicated via orthology, IEA based on IL1RL1 (Hsa)
- cxcl8b.3 (C-X-C motif chemokine ligand 8b, tandem duplicate 3): marker via orthology, IEA based on CXCL8 (Hsa)
- cxcl8a (C-X-C motif chemokine ligand 8a): marker via orthology, IEA based on CXCL8 (Hsa)

Further genes annotated to more specific terms (3):
- epx (eosinophil peroxidase)
- mpx (myeloid-specific peroxidase)
- il1b (interleukin 1, beta)

Disease: acute asthma
An asthma that is characterized by severe and sudden onset of increasing wheezing, airways closing, smooth muscle contraction, mucus plugging and lower airway edema that may be reversible upon treatment.
Identifier: DOID:0080810
Parent terms: is a asthma
Child terms with annotated genes: status asthmaticus (3)
